# TBX10 (T-box transcription factor 10)

Organism: Homo sapiens
Source: ChEA3 tissue library, circulatory
Content: genes co-expressed with the factor in samples of this tissue

Co-expressed genes (300):
CT45A6 CT45A1 CT45A3 MT1B L1CAM KRT8P36 SLC9A2 CT45A5 DEFB1 KRT8P8 RP11-402G3.3 CT45A7 PADI3 DEFA6 ELSPBP1 IGFL1P2 OR4A4P RP11-844P9.4 SPRR2B OR7E159P CTD-2314B22.2 KRT8P11 RP11-96K14.1 HM190170.1 IGLL1
ARL14EPL LCN2 ERFE ANXA8 RP11-159J3.1 SEPTIN3 ITGA3 H1-0 KRT80 KRT8P28 ABCA12 KRT16P3 DHRS2 OR11H1 PADI2 UPP1 MAT1A RP11-844P9.2 KRT8P18 WDR72 RP5-947P14.2 RASD2 PSG10P IGFL1P1 FAM169A
HORMAD1 RP11-747H12.1 KLRC3 OR8K4P FBXO36P1 CELSR3 KRT8P21 RP11-613E4.5 CYP4F35P TMEM40 CTB-102L5.4 PALM3 PABPC1L MELTF TMEM270 ZP4 PSG8 USH1G RP11-693J15.3 HKDC1 CRIPTOP7 KCNH1 BTC TRIB3 PSPC1P2
COL26A1 COL7A1 ABTB2 MST1R RP13-395E19.2 PTPRH HSD17B7P1 PROSER2 TJP3 CDRT15P14 DSG2 TNNT1 PSG9 ZNF736P6Y EVPL KCNH3 TNFAIP2 NUAK2 CLDN1 EEF1A2 CLUHP5 WNT3A ALOX12B MAPK8IP1 NIPAL4
TARS1 PSG6 RP11-452D2.1 KRT89P NFKB2 AC013467.1 KRT8P45 SFN RAB17 ANXA8L1 GRB7 RP13-492C18.2 UBE2SP2 RP11-433O3.1 C2CD4C PRKCG CCNYL2 RAB39B PLAU TMEM151A RP11-80F22.8 CHD5 AC234582.2 HES6 KCNJ5-AS1
C5orf34 DOCK3 PANK2 CA11 HOXC13 PRSS41 RNASEH1P1 LBX1 NUP210 NPTXR SLCO4A1 KRT8P31 ALG1L14P WNT7B CBS H2AB2 KRT8P37 C7orf57 OR8I2 MARS1 PSG7 SACK1B CICP11 ZNF727 OR2A7
ASPNAT CDC25B MYO5B ADAM11 CKAP5 KRT18P16 CHRM4 KCNH8 RP11-316M21.9 ENTPD2 MCOLN3 ZDHHC19 SMG9 UBE2SP1 WDR45 OR2B6 GPR158 PLEKHG4B GOT1 CEBPG LOC102724560 RHPN2 KPNA7 BECN2 KRT18P25
RP11-599B13.9 KRT8P2 TMEM268 WWC1 KCNN4 ZBTB35 CRB3 KIRREL2 RHOT1P1 SLC9A3P2 RELB AARS1 ZDHHC11 CALCR KRT18 IGFL1 USP11 P2RX5 CH17-262O2.1 KRT18P20 SLC12A7 COCH MAPK8IP2 CTAGE9 KLRC2
MCIDAS NCAN PAIP1 PEX5 RP11-803A13.1 TOP3A RIPPLY2 GAPDH CTAGE13P RAD51AP1 BCL2L1 RTN4RL2 OGFRL1 ROCK1P1 C19orf33 C15orf62 H2AJ RP11-757O6.6 M6PR SLC3A2 ESRP1 TBC1D3F GPX4 APC2 UNC5A
ANKRD30BP1 HCN2 AC018738.2 DUSP15 TPMTP3 WFDC2 DMKN PRR23B CRIP3 SMOX AC092106.1 DNAJB2 FOXA3 ARHGEF5 KIR2DS4 NDC80 AMDHD1 PSG4 TOM1L1 AC060834.2 GPT2 ELF3 PSPH C10orf55 CIB4
ZNF182 CH17-53B9.2 KRT18P17 RP11-88E18.1 AL590763.5 CH17-13I23.2 OTP HOOK1 RP11-149F8.3 TMIE RPL8 GRIPAP1 CH507-42P11.8 CCDC78 ASNSP1 RP11-392E22.9 TRIM36 ARHGEF34P H2AB1 PRSS22 ALG1L3P GOLGA6L17P TRIM49D2 KLRC4 NCAPD2
TUBB4A EGFR RP1-144C9.2 KRT8P39 ELOVL7 SHPK METTL27 GART CPNE7 CT476828.21 CT476828.5 BCRP4 MOCOS CCT5 ICE1 H2BC19P CDCA3 UBAP2 MEF2AP1 FLCN TUFT1 CTD-2331H12.5 CTNS TBC1D3P1 RP11-146E13.5
